Plasmodium falciparum malaria
Rattus norvegicus, Alliance of Genome Resources disease annotations

A malaria described as a severe form of the disease caused by a parasite Plasmodium falciparum, which is marked by irrregular recurrence of paroxysms and prolonged or continuous fever.

Identifier: DOID:14067
Synonyms: falciparum malaria; malaria fever, subtertian; malignant tertian fever
Parent terms: is a malaria
Evidence codes: IEA electronic annotation

Associated genes (22):
- G6pd (glucose-6-phosphate dehydrogenase): implicated via orthology, IEA based on G6PD (Hsa)
- Abo3 (histo-blood group ABO system transferase 3): implicated via orthology, IEA based on ABO (Hsa)
- Cyp2c66 (cytochrome P450, family 2, subfamily c, polypeptide 66): implicated via orthology, IEA based on CYP2C19 (Hsa)
- Hp (haptoglobin): implicated via orthology, IEA based on HP (Hsa)
- Tnf (tumor necrosis factor): marker via orthology, IEA based on TNF (Hsa)
- Ccl4 (C-C motif chemokine ligand 4): marker via orthology, IEA based on CCL4 (Hsa)
- Abo (ABO, alpha 1-3-N-acetylgalactosaminyltransferase and alpha 1-3-galactosyltransferase): implicated via orthology, IEA based on ABO (Hsa)
- Mbl2 (mannose binding lectin 2): implicated via orthology, IEA based on MBL2 (Hsa)
- Cyp2c6 (cytochrome P450, family 2, subfamily C, polypeptide 6): implicated via orthology, IEA based on CYP2C19 (Hsa)
- Cast (calpastatin): marker via orthology, IEA based on CAST (Hsa)
- Il13 (interleukin 13): marker via orthology, IEA based on IL13 (Hsa)
- Il10 (interleukin 10): marker via orthology, IEA based on IL10 (Hsa)
- Cyp2c55 (cytochrome P450, family 2, subfamily c, polypeptide 55): implicated via orthology, IEA based on CYP2C19 (Hsa)
- Adamts13 (ADAM metallopeptidase with thrombospondin type 1 motif, 13): marker via orthology, IEA based on ADAMTS13 (Hsa)
- Cyp2c24 (cytochrome P450, family 2, subfamily c, polypeptide 24): implicated via orthology, IEA based on CYP2C19 (Hsa)
- RT1-Bb (RT1 class II, locus Bb): implicated via orthology, IEA based on HLA-DQB1 (Hsa)
- Fcgr2al1 (Fc gamma receptor 2A like 1): implicated via orthology, IEA based on FCGR2A (Hsa)
- Fcgr2a (Fc gamma receptor 2A): implicated via orthology, IEA based on FCGR2A (Hsa)
- Abo2 (histo-blood group ABO system transferase 2): implicated via orthology, IEA based on ABO (Hsa)
- RT1-B (RT1 class II, locus B): implicated via orthology, IEA based on HLA-DQB1 (Hsa)
- Mir146a (microRNA 146a): implicated via orthology, IEA based on MIR146A (Hsa)
- Gstp1 (glutathione S-transferase pi 1): implicated via orthology, IEA based on GSTP1 (Hsa)
